Gene list: GOBP_SIGNAL_RELEASE
Species: Homo sapiens
Database: MSigDB 2026.2.Hs, GO biological process
Description: signal release
Exact source: GO:0023061

Members (437):
RIMS4 PPFIA3 C1QTNF3 FGA RPH3A FSHB ABAT BEST1 INS GDNF KCNJ11 GRM2 SYBU SLC30A1 FGB PIP5K1C INHBA GRM5 FOXA2 GRM4 CCKAR SYNGR3 IL6R CPLX3 KMO
RFX3 CYB5R4 PTPRN HTR2C CAMP CPLX1 SNX4 RIMS3 AACS GHRL TAC1 TMEM181 STXBP1 GALR1 PRKCA ECRG4 KCNK16 SYT13 TOR2A BMP8A GPLD1 STXBP3 ADAM17 ILDR1 CACNA2D1
TUNAR SOX4 PRKD1 KISS1 LEP KCNMB4 MYB ABCA12 PNKD F2R RAB5A PARK7 CASR SYN1 EDN1 ALOX5 VAMP2 NR1D1 STX11 TRPM4 DYNLL1 SCT SLC32A1 DRD2 RAP1A
PPP3CA NLGN2 PPFIA2 PRKACG VPS18 SNAP29 TBX3 LIF IL1B UCN RAB11FIP5 BGLAP CSPG5 NPFF RPH3AL PCLO RAB11FIP3 TACR3 REST CADPS2 TM7SF3 LIN7A NLGN1 PPP3CB PRKN
EDN3 RAB11FIP2 CHGA MLXIPL MIF DYSF DOC2B ADCYAP1 CDK5 TACR1 EIPR1 LIN7B SLC25A22 RAB1A SYN2 FGF20 GNAO1 SNAPIN SYP CRY2 ISL1 UCP2 NR0B2 SYT1 CXCL12
LRRC8A SYT4 NIBAN2 IFNG ADCY8 OPRK1 FFAR4 WNK4 FCER1G CPLX4 PASK PLA2G6 GIP SYK CHD7 NKX3-1 MRGPRE LIN7C JAGN1 SNCAIP CADPS VPS35 GDF9 GHSR STX2
CRH GNAI1 SLC18A2 EDNRB CRHR1 OPRM1 VAMP7 SNPH CYP19A1 OXCT1 HLA-DRB1 PCK2 SIRT4 EFR3A STX4 ADRA2A ADRA2C MTNR1B VIP SLC38A2 SNCA F2RL1 CPLX2 SIRT6 FAM3B
KCNK9 OSBP CACNG4 LRRK2 RAB3A CLTRN PNOC CGA SELENOT AGTR1 CRHR2 BRSK2 ENSA CHRNB4 OSBPL2 DNAJC5 BMP6 RIMS1 DVL1 FGG MCTP2 HCAR2 SYT8 NKX6-1 NPY
DTNBP1 CAMK2G RIMBP2 ABCA1 SOX11 GLUD1 KISS1R SNAP25 UCN3 CLOCK BAIAP3 CPT1A LILRB1 PORCN MIDN BTK FER1L5 SRI SLC6A4 RBP4 KCNA2 IL6 MYOF SNX19 HFE
SLC18A3 TCF7L2 ADORA1 P2RX1 GNAQ SLC30A8 STX1A GGCX GPRC6A SLC8B1 G6PC2 KCNB1 JAK2 PIM3 SYT5 HTR1A CRY1 PRRT2 LYN CHRNA4 TRPM5 CAPN10 CHRNA6 FFAR2 IRS2
CCL5 GNRHR CRHBP SYNJ1 CCN3 PDX1 HTR2A PREPL P2RX4 SNAP23 MYRIP IL10RA DOC2A ZBED6 SYN3 PDE1C SYT2 RAC1 PAX8 STXBP4 SLC2A2 IL10 FFAR1 PPARD AIMP1
SV2A OR51E2 IL11 FOXD1 SV2C NAPB FOXO1 BMAL1 TSPOAP1 NOS2 PRKCG NNAT UQCC2 TNFRSF11A ARRB1 INHA KCNQ1 CELA2A SRRM3 RAP1B MEF2C FGF23 FAM3D AGT SCG5
GIPR GNAS EXOC3L1 ITSN1 RAB11B TFAP2B PSMD9 ALDOA GHRH SYT9 CHRNB2 EPHA5 BLK SV2B GPR151 C1QTNF1 GPR158 CACNB4 RAB8B SLC16A1 STXBP2 PCSK5 GCK ANXA1 SLC9B2
SIRT3 IRS1 ABCC8 CHRNA3 FBXO45 RAB3GAP1 STX19 MICU3 FSHR GJA1 AP2B1 OSM UNC13A SYT7 HNF1B KCNA5 SYT12 NRXN2 TNFSF11 CD38 SSTR5 MAFA CDK16 DRD3 PER2
PDZD11 TSPO HRH3 RETN STX1B ADORA3 HNF1A PRKCB MCTP1 HTR1B NADK NMU FFAR3 C2CD2L CASK GCG OXT EFNA5 RAB11FIP1 GHRHR RIMS2 GABBR1 PICK1 CACNA1B RAPGEF4
GRP RAP1BL PTPN23 NMB RASL10B CARTPT SEPTIN5 PRKACB PLA2G10 TACR2 ADAM8 OTOF NAPA SLC44A4 SNAP47 BRSK1 FMR1 SYT11 PPARG ACSL4 ABCC4 PLA2G3 TFR2 HCRT PDE8B
ADORA2A NPVF UNC13B TRPA1 RAPGEF3 INHBB SLC4A8 VAMP8 CAMK2A BAD ADRA2B DAB2 GAL WLS HNF4A RFX6 TARDBP NR1H4 TNF GNAZ IL6ST CALM3 GPER1 NRXN1 PTPRN2
HADH UNC13C FBXL20 NEUROD1 KLF7 P2RY1 SPP1 ADCY5 VAMP1 WNT7A PRKACA MCU
